NANOGP8 (Nanog homeobox retrogene P8)
Homo sapiens, ChEA3 tissue library, lymphatic

Content: genes co-expressed with the factor in samples of this tissue

Co-expressed genes (300):
RP4-620F22.3, AC134915.1, AP000860.2, GAPDHP34, RP11-267C16.2, RP13-461N9.2, CTC-233O10.1, JKAMPP1, COX6CP12, RP11-347H15.1, COX6CP8, RP11-107G24.3, HMGB3P23, LL0XNC01-220B11.1, NME1P1, ABITRAMP1, RP11-1057N3.2, AC079325.5, TBC1D3P7, MARK2P5, CTB-47B8.4, SLC29A4P1, FCF1P8, POU5F1P2, KRT19P4,
FGF3, AC171558.3, MESTP4, RP11-474C8.3, RP1-20N18.10, RP11-359H3.4, AC007322.1, AC007327.6, OR52Y1P, AC008069.2, BRS3, RP11-20P5.2, HMGN1P16, CTD-2336H13.1, H3P41, TP53TG3GP, RP11-216M21.8, VN1R79P, ABCD1P3, CTB-152G17.5, CTD-2342N23.2, PABPC1P9, MTCO1P20, TAS2R9, CTD-2126E3.5,
MRPL20P1, DEFB108B, PCSK6, PCNAP4, RP11-632K21.3, RAB11AP1, FAM220BP, MTND5P17, OR8B10P, AC005588.2, OR11H5P, RPS17P8, RP11-224O19.4, ABHD17AP9, FTH1P26, RP11-844P9.4, CTD-2272D18.2, GCSHP2, SCRT2, RPL7AP56, C20orf173, MTND4LP12, RP11-380I10.3, RP11-18O11.2, CEND1P1,
PHB1P16, AC079112.1, OR7E23P, MTND4P4, RP11-41L14.1, XXBAC-B33L19.10, IQCF4P, RP11-344L13.1, EXOC3L2, SEC16B, C16orf90, RP11-359P18.8, RP11-505K1.1, VN1R66P, RP11-143E21.1, OR10P1, OR51N1P, CYP4F10P, CTC-461H2.3, RP6-29D12.2, AC073150.6, RP5-1128N12.2, NPAP1P7, RP11-548K12.2, HSPE1P19,
OR4A6P, RP11-702C7.2, RP11-520H14.1, RP11-449J3.3, POM121L13P, VN1R31P, OR10D1P, RP11-393N21.1, RP11-109E12.4, UBL4B, OR10G6, RP11-313I2.13, UBE2V1P10, MEP1B, AC104389.32, RP11-960H2.1, AC012075.1, RP13-34L8.8, RP3-388M5.8, RP11-493E3.2, RP11-715F10.6, RP11-429O2.1, HPRT1P3, RP11-515C16.7, VSTM5,
AC010731.6, RPL9P15, OR7E25P, CABYRP1, MTND5P4, RP11-456J20.2, AC136896.2, AF003529.2, BNIP3P36, KRT127P, RP11-767L7.2, WBP1LP6, GUCY2EP, USP9YP10, RP11-478H13.4, SLCO2B1, RP11-846F4.14, AC009477.7, RP11-144M17.1, RP11-241F15.5, RP11-572H4.1, HMGB1P47, RP11-696N14.3, LAMA2, RP11-475D10.5,
RP11-118H4.3, RP11-323I15.3, RP11-32B5.5, RP11-565H13.3, RP11-719N22.1, RP11-759A9.2, CH17-184J24.1, SPATA31E2P, RP11-191A15.4, FAM153B, VN1R33P, AC114755.5, OR6D1P, MTND1P28, FABP12P1, CTXND1, AP000647.3, AC005034.2, OR5AK3P, RP11-122G18.9, PTP4A1P2, NOS3, AC079776.6, RP11-788A1.1, ZNF877P,
AC152010.1, RP11-163O19.1, SIAH1P1, RP11-551L14.4, ARAFP2, ITGA9, AC124944.4, CDY22P, RP11-241I20.5, RP11-408E5.6, UBTFL3, LILRA5, ZACNP1, DEFB112, FGF7P1, FGF7P2, VIPR1, FLVCR2, MTND4P10, RP11-393K12.4, ABC9-43961700F1.1, OR5AK2, MTND4P1, RP11-440E5.1, FADS2B,
MTCYBP27, ZP3RP, RP5-965K10.3, OR7E87P, RCC2P3, RP11-38O14.5, ACTRT1, AP000936.5, OR5AO1P, KAZN, RP11-98P2.1, BOD1L2, RP11-483M24.2, ADAMTS5, RP11-613E4.4, MCTP2, RP11-388E23.3, SMC4P1, RP11-212J19.1, RBMY2EP, OR4C4P, KCNJ8, MTATP6P18, ANKRD20A3P, ADRA1A,
RP11-203F10.1, GRXCR2, RP11-351N4.4, PVALEF, NKAIN1P1, RBMY1F, RP11-112J1.3, PPP6R2P1, OR52X1P, CYP4F44P, ADAP2, MGAM2, RP11-1152B5.1, ADGRE1, RP4-604G5.3, RP11-408E5.4, AC079150.2, RP11-80F22.16, RP11-496I2.8, MTND4P8, RP11-361M4.1, OR13Z2P, GJA5, RP11-692E14.1, OR5AK1P,
LMAN1L, SIGLEC8, DPPA2P2, SCP2D1, AC006115.6, FAM110B, PIEZO1P2, RP11-932O9.3, FAM47DP, RP11-480G7.3, FCGR1A, PES1P1, KRT8P20, RP11-278J20.2, RP11-131M6.1, RP11-702M1.2, OR5G4P, ACKR5, MCCD1P1, CROCC2, MPEG1, FAM153A, RP1-159A19.3, CD177, CDC50CP,
RP11-98F19.1, RPSAP35, RP11-340E6.1, RP11-104H15.12, CD302, FAM74A3, CYP2G1P, RP11-166N6.3, CR1, SPATA31D2P, RP11-134C1.1, MUPP, RP11-1003J3.1, RP11-812E19.12, VN1R67P, ANO5, NRG1, IGLVIV-65, SIGLEC11, AC079355.1, AC005255.3, RP11-323I14__A.1, LILRA1, RP11-111A24.2, RP11-554D14.1
